Organism: Homo sapiens
Source: Harmonizome dataset GO Biological Process Annotations 2023
Set type: biological process
Association: gene-biological process associations from curated gene annotations
Measurement: association by literature curation

Genes (82):
ADAMTS12, PLCB1, CCL4, CCL5, NLRP7, IRAK2, CACTIN, IRAK4, NR1D1, MYD88, ANKRD1, ZC3H12A, TRAF6, RBMX, CD47, HYAL1, IKBKB, CCL17, GBP1, HAS2, CCL8, RELA, CCL14, MYLK3, CCL13,
CCL4L1, CCL11, CCL16, EGR1, HIF1A, MAPK13, CCL22, CCL21, IL1R1, USP10, MAPK11, RPS6KA5, PTGIS, ST18, IL1B, CCL1, NFKB1, RC3H1, NKX3-1, RPS6KA4, CD40, CCL2, ACOD1, IRAK3, MAP3K7,
PYCARD, CCL26, SOX9, CCL23, CCL15, TOLLIP, CCL20, GBP3, ADAMTS7, CCL7, XCL1, UPF1, CXCL8, XCL2, CCL24, CCL25, MAPK3, TANK, CCL3L1, CCL19, SFRP1, CX3CL1, TNIP2, DAB2IP, HYAL2,
IRAK1, GBP2, CCL18, SIRPA, IL1RAP, SPAM1, CCL3

Gene set: cellular response to interleukin-1
Any process that results in a change in state or activity of a cell (in terms of movement, secretion, enzyme production, gene expression, etc.) as a result of an interleukin-1 stimulus. (Gene Ontology, GO_0071347)
Link: http://amigo.geneontology.org/amigo/term/GO_0071347
